Organism: Saccharomyces cerevisiae S288C
Source: Saccharomyces Genome Database phenotype annotations

Genes whose perturbation gives this phenotype (66):
- CIN5 (Cin5p): null, systematic mutation set PMID:27693354
- SPT8 (SAGA complex subunit SPT8): null, systematic mutation set PMID:27693354
- GCV2 (glycine decarboxylase subunit P): null, systematic mutation set PMID:27693354
- HHY1 (Hhy1p): null, systematic mutation set PMID:27693354
- RGP1 (Rgp1p): null, systematic mutation set PMID:27693354
- DNL4 (DNA ligase (ATP) DNL4): null, systematic mutation set PMID:27693354
- YCK3 (casein kinase YCK3): null, systematic mutation set PMID:27693354
- WHI5 (transcriptional repressor WHI5): null, systematic mutation set PMID:27693354
- MPC2 (mitochondrial pyruvate carrier): null, systematic mutation set PMID:27693354
- PFA3 (palmitoyltransferase PFA3): null, systematic mutation set PMID:27693354
- RPS6B (40S ribosomal protein eS6 RPS6B): null, systematic mutation set PMID:27693354
- AIM39 (Aim39p): null, systematic mutation set PMID:27693354
- YCR006C (uncharacterized protein): null, systematic mutation set PMID:27693354
- HAP2 (transcription activator HAP2): null, systematic mutation set PMID:27693354
- URN1 (Urn1p): null, systematic mutation set PMID:27693354
- GAL11 (Gal11p): null, systematic mutation set PMID:27693354
- SHE4 (She4p): null, systematic mutation set PMID:27693354
- NPR3 (Npr3p): null, systematic mutation set PMID:27693354
- ERV29 (protein ERV29): null, systematic mutation set PMID:27693354
- PET111 (Pet111p): null, systematic mutation set PMID:27693354
- ASN2 (asparagine synthase (glutamine-hydrolyzing) 2): null, systematic mutation set PMID:27693354
- KTR4 (putative mannosyltransferase): null, systematic mutation set PMID:27693354
- YOL037C: null, systematic mutation set PMID:27693354
- RPS27B (40S ribosomal protein eS27 RPS27B): null, systematic mutation set PMID:27693354
- SYF2 (Syf2p): null, systematic mutation set PMID:27693354
- BOR1 (Bor1p): null, systematic mutation set PMID:27693354
- RPS21B (40S ribosomal protein eS21 RPS21B): null, systematic mutation set PMID:27693354
- BTS1 (farnesyltranstransferase): null, systematic mutation set PMID:27693354
- YOR053W: null, systematic mutation set PMID:27693354
- ADK1 (adenylate kinase ADK1): null, systematic mutation set PMID:27693354
- MDM36 (Mdm36p): null, systematic mutation set PMID:27693354
- ROT2 (glucan 1,3-alpha-glucosidase ROT2): null, systematic mutation set PMID:27693354
- PCS60 (Pcs60p): null, systematic mutation set PMID:27693354
- PMR1 (Ca(2+)/Mn(2+)-transporting P-type ATPase PMR1): null, systematic mutation set PMID:27693354
- HUR1 (Hur1p): null, systematic mutation set PMID:27693354
- SPC2 (signal peptidase complex subunit SPC2): null, systematic mutation set PMID:27693354
- YRR1 (Yrr1p): null, systematic mutation set PMID:27693354
- MID1 (Mid1p): null, systematic mutation set PMID:27693354
- MOG1 (Ran GTPase-binding protein MOG1): null, systematic mutation set PMID:27693354
- TEA1 (Tea1p): null, systematic mutation set PMID:27693354
- BRE5 (Bre5p): null, systematic mutation set PMID:27693354
- YOR015W (uncharacterized protein): null, systematic mutation set PMID:27693354
- GLN3 (nitrogen-responsive transcriptional regulator GLN3): null, systematic mutation set PMID:27693354
- PRC1 (carboxypeptidase C PRC1): null, systematic mutation set PMID:27693354
- YCR087C-A (uncharacterized protein): null, systematic mutation set PMID:27693354
- CKA2 (casein kinase 2 catalytic subunit CKA2): null, systematic mutation set PMID:27693354
- MAP1 (methionine aminopeptidase MAP1): null, systematic mutation set PMID:27693354
- RBS1 (Rbs1p): null, systematic mutation set PMID:27693354
- PRB1 (proteinase B): null, systematic mutation set PMID:27693354
- CUE3 (Cue3p): null, systematic mutation set PMID:27693354
- YOR325W: null, systematic mutation set PMID:27693354
- TPO3 (spermine transporter): null, systematic mutation set PMID:27693354
- GDH1 (glutamate dehydrogenase (NADP(+)) GDH1): null, systematic mutation set PMID:27693354
- HAP5 (Hap5p): null, systematic mutation set PMID:27693354
- SCH9 (serine/threonine protein kinase SCH9): null, systematic mutation set PMID:27693354
- ROD1 (Rod1p): null, systematic mutation set PMID:27693354
- VAC8 (protein anchor VAC8): null, systematic mutation set PMID:27693354
- DFG16 (Dfg16p): null, systematic mutation set PMID:27693354
- PEP4 (proteinase A): null, systematic mutation set PMID:27693354
- PML39 (Pml39p): null, systematic mutation set PMID:27693354
- YSP3 (putative subtilisin-like protease YSP3): null, systematic mutation set PMID:27693354
- FIG4 (phosphatidylinositol-3,5-bisphosphate 5-phosphatase): null, systematic mutation set PMID:27693354
- HFA1 (acetyl-CoA carboxylase HFA1): null, systematic mutation set PMID:27693354
- TMA108 (Tma108p): null, systematic mutation set PMID:27693354
- ASN1 (asparagine synthase (glutamine-hydrolyzing) 1): null, systematic mutation set PMID:27693354
- YGL007C-A (uncharacterized protein): null, systematic mutation set PMID:27693354

Phenotype: chemical compound accumulation: decreased (asparagine)
Parent terms: is a chemical compound accumulation: decreased
